Gene list: KMM-1
Species: Homo sapiens
Database: Enrichr library DepMap WG CRISPR Screens Broad CellLines 2019
Set type: genes whose CRISPR knockout reduces the fitness of a cancer cell line
Resource: https://depmap.org/

Genes (436):
AAAS ACAD9 ACLY AEBP1 AGAP2 AGO2 AIP AJUBA ALDH18A1 ALG12 AMD1 ANG ANKS6 ANTXRL AP4S1 AREL1 ARF6 ARHGAP23 ARHGEF40 ARHGEF5 ARID1A ARID2 ARID3A ARL8B ARMC6
ASF1A ASH2L ATAT1 ATIC ATP1B3 ATP2B4 ATP2C1 ATP5MG ATP6V0A1 BAG6 BAK1 BCCIP BLOC1S3 BRD2 BRIP1 BRPF1 BTAF1 C19orf25 C4A C6orf136 C6orf15 C6orf47 CA5A CAD CARM1
CARMIL3 CARS2 CASTOR3P CBFB CCDC144A CCDC144NL CCNC CCND3 CCP110 CD1D CD2BP2 CDCA3 CDH5 CDK10 CDK4 CEACAM6 CEBPE CENPP CFB CHTOP CHUK CIT CLIC1 CLK2 CLPS
CMTM5 CNPY2 COA5 COA6 COMMD3 COQ5 COQ6 COQ7 COX11 COX16 COX19 COX4I1 COX6A1 COX6B1 COXFA4 CPNE6 CR1L CS CTAGE9 CTU1 DARS2 DAXX DCAF4 DCAF6 DCPS
DERL2 DHRS4 DHX29 DHX30 DLD DLST DMRTA2 DNAAF5 DNAJB6 DPH1 DPH2 DPH5 DPPA2 DTD2 EAPP EED EFR3A EIF4E2 ELOA EP300 EPC1 EPC2 EVA1C FAHD2A FAM120A2P
FASN FASTKD4 FBXL18 FBXO11 FCGR1BP FECH FITM1 FKBP6 FOXK1 FOXRED1 FPGS FURIN GABPB1 GART GATA3 GATC GET4 GFPT1 GLRX3 GOLGA6L10 GOLGA6L6 GOLGA7 GOLGA8N GPAT2 GPR179
GSTM3 GTF2I GTF2IRD2 GTF3C3 GTPBP8 GZMH H1-3 H2AC11 H2AC14 H2BC10 H2BC15 H2BC21 H2BC3 H2BC5 H3C1 H3C8 H4C1 H4C12 H4C15 H4C3 HK2 HLA-A HLA-F HLA-G HMGXB3
HNRNPA1 HNRNPA2B1 HS6ST1 HSPA1B HSPA1L HYDIN IBA57 IDH3A IGF1R IKZF3 IRF4 IRS1 JAGN1 JPH4 KBTBD2 KCNA10 KCTD10 KIF18B KIF22 KIF2C KMT2B KMT2D KPNA2 KPNA6 LAMTOR1
LCE1E LCE3A LCMT1 LIMS1 LIPT1 LRWD1 LSM10 LST1 LYRM2 MAF MAP3K7 MARCHF5 MARCHF6 MARCHF9 MBNL1 MDC1 MDH2 MED13L MED15 MED16 MED23 MED24 MEF2C MEN1 MEX3A
MICB MOK MRM2 MRM3 MRPL23 MRPL46 MRPL47 MRPL48 MTG1 MTHFD1 MTRF1L MTRFR MTRNR2L6 MYB MYH7 MZF1 NAMPT NBPF6 NCOA4 NDUFA10 NDUFAF1 NDUFAF4 NDUFAF7 NDUFB3 NDUFB7
NDUFB9 NDUFC1 NDUFC2 NDUFS1 NDUFS7 NDUFS8 NDUFV2 NEMF NFKB1 NIPBL NME5 NMNAT1 NPC1L1 NPIPA5 NPIPB6 NPM3 NRAS NSUN4 NUBPL NUP37 NUPR2 OGDH OR10C1 OR2A1 OR4N2
OR5AU1 OST4 OXA1L OXSM PAGR1 PAICS PARN PAXIP1 PBX2 PDCD6IP PDE12 PFAS PGM3 PIK3CA PIP5K1A PITRM1 PKP2 PMM2 POC1A POLG POM121C POTEJ PPCDC PPIAL4D PPIAL4G
PPME1 PPP1R18 PPP2R2A PRAMEF17 PRAMEF5 PRDM1 PRR3 PRUNE1 PSAT1 PSG8 PSME2 PSORS1C2 PSPH PTAR1 PTCD1 PTDSS1 PYURF RAB11A RAB7A RAD1 RBM15 RBM23 RBM33 RBM4 RBX1
REC8 RELA RELB RFK RFX5 RING1 RMND1 RNF31 RPIA RPRD2 RPUSD3 RPUSD4 RRAGA RUNX1 SAP130 SCAF4 SCO2 SDHAF1 SGPP1 SIK3 SIVA1 SLC1A5 SLC20A1 SLC25A1 SLC2A1
SLC30A9 SLC31A1 SLC4A5 SLX9 SMAD7 SMARCA4 SMARCA5 SMARCC1 SMARCD1 SMUG1 SNRPB2 SP1 SP3 SPDYE1 ST20 STK11 STN1 STX4 SUPT20H SYT15 SYVN1 TADA1 TADA2B TAF12 TAF5L
TAF6L TAMALIN TAP1 TAPBP TBC1D28 TCF19 TCF3 TENT4B TFB1M TGFBRAP1 TIPRL TMEM201 TMEM208 TMEM97 TMX1 TNXB TOX4 TPK1 TRAF2 TRAF5 TRAF6 TREML2 TRIM28 TRIM49C TRIT1
TRMT10C TRMT61A TRUB2 TSSK4 TUBB2A TVP23C TWF1 TYMS TYW1B UBALD2 UBE2G2 UBE2J2 UBE4B UFSP2 UMPS UPF3A UPK3BL1 UQCC2 USP17L5 VKORC1L1 VPS39 VPS45 VPS54 VTI1B WARS2
WASHC3 WASHC4 WASHC5 WBP1L XPOT ZC3H11A ZEB1 ZFP57 ZNF281 ZNF322 ZPBP2
